Transcription factor: TCF4 (transcription factor 4)
Species: Homo sapiens
Database: ChEA3 tissue library, liver
Content: genes co-expressed with the factor in samples of this tissue

Co-expressed genes (300):
NPAP1P6, STAB2, REL, DNAJA4, HSPH1, NFKB1, CHORDC1, GOT2P1, AP000769.1, SMG1P1, ARIH1, RP11-39E3.4, DNAJB6, JMJD1C, BLOC1S6, SMG1, RP4-633H17.2, CNKSR3, MACF1, SMG1P3, HNRNPH1, MARK2P6, RP11-39E3.5, SH2D4B, RPL3P6,
ZEB2, STAB1, HIVEP2, AOX2P, ARID1B, SFPQ, STARD9, TMEM45A, NPM1P24, MORC4, DNTT, RAG1, RP11-631M6.3, HSPD1, RBPMS2P1, HERC1, MARK3P3, KDM6B, MSI2, ARHGEF7, CHD2, RP11-43D4.2, RPAP2, SLC24A1, ATP5PDP4,
GPATCH2L, DENND4A, RAPGEF5, EBF1, PEAK1, NFKBID, MDM4, HLA-DQA1, CFLAR, TRA2B, UBR4, RP11-403N16.5, RP1-168P16.3, FLYWCH1P1, RASGRP3, ANKRD28, PLEKHG1, MARK2P17, MARK2P8, GSTO2, PPP1R26P1, AGO3, NUP98, CTD-2396E7.7, REV3L,
KMT2A, KMT2E, CEP295NL, FAM241A, ANKRD36C, ATP2C1, NIBAN3, MIPOL1, NOPCHAP1, RP11-274J7.3, AC007253.1, PPP1R16B, AC013474.4, NONOP2, ZNF70P1, RP11-361M10.3, AGPAT4, BTBD18, RPL7P7, RSRC2, CIITA, ASTL, KPNA5, LRRTM2, GSTM3P2,
DGKE, KMT2C, HSP90AA1, BEND4, CYB5D1, RP5-1041C10.3, MYCBP2, CHD1, RP11-486B10.4, RGPD1, DENND3, WDFY4, ATP9B, USP36, CRLF2, PLEKHG2, PAX5, OGT, NANOGP9, RP1-224A6.8, SMG1P5, KIAA1328, HECW2, DENND5A, ATRNL1,
EGFEM1P, FRK, DDX3X, ARID4B, RXFP4, RP11-183E9.2, SFT2D2, TBC1D8B, INTS6L, PTPRE, SSH1, IL3RA, NBPF9, AC109344.1, PSME4, CCDC171, RP11-709A23.2, HSPA1A, HIVEP1, RP11-16E23.4, WDPCP, NFKB2, ITPKB, SOD2, FCHSD2,
UBR1, GPBP1, GNA15, VPS13C, NKTR, NFATC1, SH2B3, ACOT11, TRBV12-1, NANOGP2, SPATA31G1, CDK17, ZC3HAV1, TATDN1P1, RP11-397P13.6, RTP5, RPS6KA5, PCSK7, PGS1, BAZ1A, NBPF19, ZFC3H1, FLT1, DLC1, CEP68,
UBR5, NBPF10, ZNF207, SKINT1L, SMAD2, AC073410.1, SHISA9, RP11-44D5.1, INTS6, ACSM6, HNRNPA2B1, ANKLE2, FAM13B, CCDC144BP, ANKRD36, RP11-27M5.1, SMG1P4, FUS, IZUMO1, INTU, ICOSLG, ZNF460, RPS16P5, RP11-1070B7.3, ITPRIP,
KLC1, SMCHD1, BIRC6, RP11-188C12.2, RP11-1006G14.5, USP34, LDHAL6CP, MSANTD1, PYGM, TVP23A, RBM39, RGPD5, ATXN3, SREK1, PTBP2, TRPM5, RDH13, AC255361.1, ASH1L, AC010240.2, PTPRB, PDE4B, CLK1, BBS5, ZNF451,
NBPF2P, ASTN2, HDC, KCNJ14, SHANK3, N4BP2L2, KAT6A, ZNF43, FOSL2, DDHD1, ZNF445, EFCAB13, RP11-117N2.2, GNAI3, PROX2, SNX29, ANKRD36B, RASSF2, CD93, EXOSC6, ICAM1, ZSWIM6, GS1-111G14.1, STAG3L2, OMG,
ARHGAP26, MPV17L, PSMD10P1, SON, TRIM73, RBM5, MAP4K2, CLN5, ATP8A2P2, AC124914.3, CEP135, RPL21P23, PRDM8, KCNH4, TOP2B, MYO15B, AC010287.1, ERG, ODF2L, SCN3B, ITSN2, FLT4, LRBA, ADAMTSL3, NUTM2B,
SYNE1, MCTP2, POU5F2, USP6, CFAP69, BRAF, PREX2, ATRX, MED13L, NOTCH1, RAPGEF6, MECP2, RP11-288K12.1, SSBP2, ETV6, BCL11A, CYLD, AC092881.1, NPIPB9, SYNGAP1, CNOT2, CENPC, LRCH3, USP8, BCL6B
